# Reston ebolavirus membrane-associated protein (gene: VP24)

Organism: Homo sapiens
Source: Enrichr library Virus-Host PPI P-HIPSTer 2020
Set type: human proteins that interact, or are predicted to interact, with a virus or viral protein
Resource: http://phipster.org/

Genes (18):
SFN, VARS1, GRB2, SRC, YWHAB, VCAM1, YWHAQ, YWHAG, STAT1, YWHAE, YWHAZ, PFAS, BRCA1, YWHAH, DIAPH1, ATM, TERF2, SRPK2
